ZNF740 (zinc finger protein 740)
Homo sapiens, UniBind robust binding sites

Method: ChIP-seq peaks with a well-placed motif match, within 1000 bases of a transcription start site; from most of the collection's experiments

Genes with a site, most supported first (2078):
AGRN, ACAP3, PUSL1, LOC124903824, C1orf174, LINC01134, ENSG00000227634, SLC25A33, CASZ1, CLCN6, MTHFR, EFHD2, LOC124903852, CLCNKB, CAPZB, UBXN10, PLA2G2C, CAMK2N1, ENSG00000289402, MUL1, RAP1GAP, CDC42, ENSG00000285752, HNRNPR, ZNF436,
ZNF436-AS1, E2F2, PITHD1, ELOA-AS1, SRSF10, RCAN3, SRRM1, RHCE, MACO1, MAN1C1, STMN1, MIR3917, UBXN11, HMGN2, ARID1A, TRNP1, WDTC1, ENSG00000224311, AHDC1, GMEB1, SRSF4, MATN1-AS1, PUM1, PTP4A2, LOC128031832,
LCK, S100PBP, YARS1, TMEM35B, ENSG00000284773, AGO1, CSF3R, AKIRIN1, MYCL, ZNF684, AC119677.1, CTPS1, YBX1, ENSG00000285728, P3H1, C1orf50, ENSG00000283580, ENSG00000288955, SLC2A1, SLC2A1-DT, PTPRF, MMACHC, CCDC163, POMGNT1, LURAP1,
MOB3C, TAL1, RNF11, OSBPL9, TUT4, ZYG11B, SSBP3, JUN, LOC101926907, ENSG00000290013, NFIA, FOXD3, FOXD3-AS1, LEPR, CRYZ, TYW3, ZZZ3, NEXN, LMO4, GTF2B, LRRC8C, LRRC8C-DT, ENSG00000271949, ZNF644, TGFBR3,
PRPF38B, ENSG00000290126, ATXN7L2, ENSG00000228703, GSTM4, RSBN1, AL137856.1, PHGDH, ENSG00000287978, BCL9, RNVU1-22, ANP32E, RNU2-17P, RPRD2, MCL1, LOC107985203, LOC112268239, ARNT, CDC42SE1, MLLT11, ZNF687, ZNF687-AS1, PI4KB, AL391069.3, RFX5,
RFX5-AS1, POGZ, S100A1, S100A13, GATAD2B, LOC101928059, ENSG00000289935, DENND4B, UBAP2L, LTAP1, UBE2Q1, ADAR, ZBTB7B, ENSG00000289103, ADAM15, TRIM46, ASH1L, MSTO1, ASH1L-AS1, DAP3, YY1AP1, LMNA, MIR9-1, MEF2D, ENSG00000289593,
CRABP2, HDGF, TAGLN2, PEA15, DCAF8, DCAF8-DT, COPA, NCSTN, VANGL2, UHMK1, DDR2, RGS4, FAM78B, POU2F1, ENSG00000272205, VAMP4, SUCO, ZBTB37, GAS5, ABL2, LHX4, STX6, SMG7, SMG7-AS1, RGL1,
ARPC5, NIBAN1, RNF2, TPR, ODR4, CDC73, ZBTB41, ENSG00000290127, DENND1B, ZNF281, CAMSAP2, KDM5B, CYB5R1, ZC3H11A, ZBED6, PPP1R15B, ENSG00000288934, MDM4, TMCC2, BLACAT1, SLC45A3, NUCKS1, SLC41A1, ENSG00000286619, EIF2D,
ENSG00000226945, RCOR3, LPGAT1, LPGAT1-AS1, ATF3, C1orf115, HLX, HLX-AS1, ENSG00000289142, WDR26, AL591895.1, PYCR2, ENSG00000255835, H3-3A, ENSG00000272562, LIN9, PARP1, ITPKB, CDC42BPA, IRF2BP2, ARID4B, GGPS1, TBCE, CEP170, SDCCAG8,
AKT3, ZBTB18, ENSG00000289055, ADSS2, TFB2M, CNST, ZNF496, ZNF496-DT, ENSG00000289728, AC104335.1, TRIM58, ZNF672, ZNF692, ZNF692-DT, WDR37, IDI1, KLF6, ENSG00000288755, TASOR2, PROSER2-AS1, MIR1915, MLLT10, SKIDA1, AL358780.1, BMI1,
MTPAP, ENSG00000289874, ZEB1, ZEB1-AS1, EPC1, EPC1-AS1, ENSG00000233825, CUL2, HNRNPF, SNORD3J, HMGB1P50, FAM21EP, ENSG00000289834, HERC4, SAR1A, ENSG00000230526, NDST2, ENSG00000272916, CAMK2G, ADK, AP3M1, KAT6B, WAPL, WAPL-DT, IFIT1,
PCGF5, SEMA4G, KCNIP2, LDB1, PPRC1, NFKB2, TRIM8, ENSG00000272933, SFR1, AL360182.2, MXI1, TCF7L2, ENSG00000233547, IKZF5, ACADSB, HMX3, CTBP2, LRRC27, STK32C, PGGHG, SLC25A22, PANO1, DUSP8, KRTAP5-AS1, CD81,
CD81-AS1, RHOG, SBF2, COPB1, LDHA, PRMT3, PAX6, ENSG00000281880, HIPK3, ABTB2, API5, PHF21A, DGKZ, CHRM4, ATG13, HARBI1, ARFGAP2, MADD, MIR4487, CNOT12, SSRP1, MED19, TMX2, TMX2-CTNND1, LPXN,
ZFP91, ENSG00000255073, RAB3IL1, RPS2P37, MTA2, ROM1, EML3, SNORA57, CSKMT, ENSG00000255432, C11orf98, TAF6L, AP001160.2, STX5, NAA40, FERMT3, VEGFB, AP001453.1, PRDX5, AP005273.1, EHD1, PPP2R5B, ARL2, ARL2-SNX15, VPS51,
CAPN1, CAPN1-AS1, ENSG00000279243, SCYL1, ENSG00000290026, RELA, RELA-DT, CST6, RAB1B, ENSG00000254762, B4GAT1, B4GAT1-DT, LRFN4, KDM2A, CLCF1, ENSG00000256514, AP003419.3, PPP1CA, PTPRCAP, KMT5B, C11orf24, LOC105369363, AP007216.2, NUMA1, LRRC51,
LRTOMT, INPPL1, ARAP1, RELT, DNAJB13, ACER3, PAK1, AP003680.1, RSF1, AAMDC, PCF11, PICALM, EED, ENSG00000288809, VSTM5, MAML2, ENSG00000255679, DIXDC1, CADM1, PAFAH1B2, ENSG00000254678, CEP164, AP000892.1, SCN2B, KMT2A,
ARCN1, PHLDB1, BCL9L, MIR4492, ENSG00000289553, OAF, PRDM10, PRDM10-DT, KDM5A, CCDC77, WNK1, DCP1B, AC005342.1, CHD4, ENSG00000285238, ZNF384, ENSG00000289303, P3H3, C1RL, C1RL-AS1, CLSTN3, AC018653.3, FOXJ2, RIMKLB, LRP6,
MANSC1, DUSP16, CDKN1B, KCNJ8, SOX5, BHLHE41, ITPR2, IPO8, AC012673.1, SINHCAF, AMN1, AMN1-AS1, HDAC7, PFKM, ENSG00000269514, DDX23, PRKAG1, SPATS2, POU6F1, DAZAP2, NR4A1, KRT8, TNS2, TNS2-AS1, SLC61A1,
SP1, PCBP2, MAP3K12, HOXC9, AC012531.1, ENSG00000289854, ITGA5, GDF11, DNAJC14, TMEM198B, IKZF4, RPL41, MYL6, MYL6B-AS1, NACA, ZBTB39, NAB2, LRP1, STAT6, INHBE, GLI1, DDIT3, LOC128125814, MBD6, ARHGEF25,
AGAP2, CDK4, RASSF3, RASSF3-AS1, RAP1B, ENSG00000289173, MDM2, CPSF6, ENSG00000139323, POC1B-GALNT4, SOCS2, SOCS2-AS1, HSP90B1, TTC41P, MIR3652, UQCC6, TCP11L2, ATXN2, ATXN2-AS, ERP29, TMEM116, DDX54, RITA1, ENSG00000257359, MED13L,
AC079384.2, LINC00173, AC125603.3, WSB2, DYNLL1, NRAV, SPPL3, ENSG00000286493, P2RX4, KDM2B, ENSG00000256742, SETD1B, LINC01089, ENSG00000280138, SBNO1, SBNO1-AS1, MIR8072, RILPL1, DDX55, UBC, LNX2, ENSG00000186184, PAN3, ENSG00000261485, UBL3,
HMGB1, AL353648.1, N4BP2L2, PDS5B, SUPT20H, LRCH1, TRIM13, MIR3613, INTS6-AS1, TDRD3, DIS3, PIBF1, FBXL3, MYCBP2-AS1, TPP2, NALF1, LIG4, ING1, CDC16, ZNF219, CHD8, ENSG00000259003, ENSG00000259054, REM2, C14orf93,
HOMEZ, BCL2L2, BCL2L2-PABPN1, GMPR2, NEDD8, NEDD8-MDP1, NFATC4, FOXG1, AP4S1, STRN3, SAV1, ENSG00000289866, CGRRF1, PCNX4, PCNX4-DT, C14orf39, HIF1A, ENSG00000258777, HIF1A-AS3, ESR2, AL161756.1, SPTB, MAX, ZFP36L1, ENSG00000289626,
ACTN1, DCAF5, GALNT16, AL359317.1, SUSD6, ZFYVE1, ACYP1, ZC2HC1C, IRF2BPL, AC007686.3, CALM1, EVL, HSP90AA1, CDC42BPB, ENSG00000289207, EXOC3L4, TRMT61A, ENSG00000260285, ADSS1, ZBTB42, CDCA4, TEDC1, NIPA1, CYFIP1, OCA2,
CHRNA7, MEIS2, AC078909.1, INO80, MGA, MAP1A, EIF3J, EIF3J-DT, DUT, DUT-AS1, RFX7, ZNF280D, AC100830.2, AC100830.3, CLPX, CILP, RNU5A-1, DPP8, DENND4A, SMAD3, ANP32A, RPLP1, TLE3, PARP6, NEO1,
LOC124900366, ENSG00000260103, AC012435.3, SCAMP2, SIN3A, LOC101929408, ISL2, TSPAN3, HMG20A, AC104758.2, MORF4L1, CTSH, TMED3, MTHFS, AC015871.7, MEX3B, HDGFL3, ZNF592, KLHL25, MIR9-3HG, AC133637.2, LOC105371031, ZNF710, IGF1R, ENSG00000259424,
LINS1, ASB7, POLR3K, SNRNP25, MPG, PGAP6, RPL23AP5, NME4, PIGQ, NHLRC4, RHBDL1, METRN, RPUSD1, CHTF18, ENSG00000259910, TPSP2, UBE2I, AC120498.9, UNKL-AS1, NME3, NHERF2, MLST8, ECI1, SRRM2, SRRM2-AS1,
FLYWCH2, TNFRSF12A, CLDN6, LOC124900372, ZNF200, CREBBP, GLIS2, DNAAF8, ANKS3, CARHSP1, CARHSP1-DT, HAPSTR1, ZC3H7A, AC010654.1, GSPT1, MIR193BHG, LINC02130, NDE1, MARF1, MIR484, SMG1P3, ENSG00000291073, POLR3E, GGA2, PLK1,
ZKSCAN2, ZKSCAN2-DT, SBK1, LOC124903670, ATXN2L, AC145285.3, QPRT, MAZ, AC009133.2, ZNF771, ZNF768, ENSG00000278922, SRCAP, SRCAP-AS1, FBXL19, FBXL19-AS1, ORAI3, ENSG00000261487, SETD1A, AC135048.3, COX6A2, AC026471.5, TENT4B, BRD7, AC007493.2,
CYLD, CYLD-AS1, MIR3181, CHD9, IRX5, ENSG00000289307, AMFR, CFAP20, ENSG00000260927, DYNC1LI2, DYNC1LI2-DT, NOL3, HSD11B2, AC009061.1, CTCF, LOC100505942, AC027682.4, NUTF2, CENPT, NRN1L, NFATC3, Y_RNA, SLC7A6, NFAT5, MIR1538,
AARS1, DDX19B, ST3GAL2, AP1G1, ATXN1L, PSMD7, PSMD7-DT, BCAR1, ENSG00000291051, CMIP, OSGIN1, COTL1, GSE1, KLHDC4, ENSG00000224888, PIEZO1, ANKRD11, SPIRE2, DBNDD1, DRC4, YWHAE, MYO1C, RILP, CAMKK1, CYB5D2,
PSMB6, PFN1, CAMTA2, AC004771.3, DERL2, MIS12, ENSG00000267047, ENSG00000267532, ASGR1, ACADVL, DLG4, GABARAP, ENSG00000279641, EIF5A, TMEM256, ENSG00000262481, NLGN2, ZBTB4, ENSG00000181222, EIF4A1, SNORA48, ENSG00000264772, SHBG, SAT2, DNAH2,
KDM6B, ENSG00000288748, ENSG00000288929, CHD3, NAA38, VAMP2, CTC1, USP22, NATD1, NLK, SUPT6H, SDF2, RPL23A, SNORD42B, TRAF4, AC010761.2, FAM222B, DHRS13, PHF12, MYO18A, TAOK1, AC068025.1, MIR4523, ANKRD13B, AC104564.4,
SSH2, EFCAB5, NF1, MIR4733HG, MIR4733, RASL10B, TAF15, AC015849.2, ARHGAP23, MLLT6, AC006449.2, LOC100287808, PCGF2, CACNB1, RPL19, CDK12, THRA, MSL1, RARA, RARA-AS1, JUP, NKIRAS2, DNAJC7, KAT2A, GHDC,
STAT5A, STAT5B, ENSG00000267765, VAT1, RND2, ENSG00000261514, HDAC5, ATXN7L3, ATXN7L3-AS1, UBTF, AC003102.1, ENSG00000288877, HEXIM2, ENSG00000224505, KANSL1, KANSL1-AS1, WNT3, KPNB1, TBX21, CDK5RAP3, HOXB2, HOXB-AS1, HOXB4, HOXB5, HOXB6,
HOXB7, HOXB9, ATP5MC1, UBE2Z, ENSG00000248278, SPOP, COL1A1, LRRC59, AC005920.1, AC005920.3, COX11, STXBP4, TRIM25, AC015912.3, COIL, MSI2, ENSG00000286732, VEZF1, ENSG00000280233, SRSF1, ENSG00000266086, ENSG00000279069, TSPOAP1, RAD51C, TEX14,
IGBP1C, MIR4729, CLTC, AC091271.1, HEATR6, ENSG00000267416, USP32, PPM1D, MED13, ENSG00000289293, TLK2, SNORD104, SNHG25, SNORA50C, ENSG00000281311, MILR1, PRKCA, HELZ, ENSG00000266473, AC007448.5, BPTF, SLC16A6, ARSG, SUMO2, GRB2,
ENSG00000265342, H3-3B, UNK, MIR4738, UNC13D, RNF157, TMC6, ENSG00000267432, CYTH1, CBX8, CBX4, AC116025.2, ENSG00000280351, BAIAP2, BAIAP2-DT, CEP131, ACTG1, CCDC137, OXLD1, AC145207.2, NOTUM, HEXD, OGFOD3, METRNL, YES1,
AP000894.4, ENSG00000177337, ZBTB14, TWSG1, TWSG1-DT, AP001033.3, PPP4R1, ENSG00000263627, SMAD7, TCF4, TSHZ1, POLRMT, CFD, R3HDM4, ARID3A, GRIN3B, TMEM259, RNU6-2, CNN2, ARHGAP45, MIDN, ENSG00000288704, CIRBP, CIRBP-AS1, ADAMTSL5,
UQCR11, ENSG00000267059, TCF3, AC005256.1, ABHD17A, CSNK1G2, TLE2, TLE5, NFIC, FZR1, HMG20B, TBXA2R, CACTIN-AS1, PIAS4, ZBTB7A, HDGFL2, AC011498.1, SEMA6B, DPP9, UHRF1, PTPRS, NRTN, ENSG00000289543, CLPP, AC011491.3,
SLC25A23, DENND1C, VAV1, MAP2K7, AC010336.1, CERS4, HNRNPM, ENSG00000279827, ZNF559, ZNF559-ZNF177, SHFL, DNMT1, MIR4322, S1PR2, RAVER1, AC114271.1, PDE4A, KEAP1, KRI1, TMED1, C19orf38, SMARCA4, KANK2, ELAVL3, ZNF653,
ENSG00000267477, TNPO2, RTBDN-AS1, KLF1, CALR, LYL1, ENSG00000267519, RLN3, IL27RA, AC022098.2, PALM3, ENSG00000141858, ADGRE5, ADGRE2, WIZ, MIR1470, TPM4, ENSG00000279198, SLC35E1, LOC105372295, F2RL3, MYO9B, HAUS8, MRPL34, MVB12A,
AC010319.3, UNC13A, FCHO1, ARRDC2, RAB3A, AC005759.1, JUND, MIR3188, PGPEP1, GDF15, SSBP4, FKBP8, CRTC1, SLC25A42, LOC124904682, AC007786.4, CCNE1, CEBPG, UBA2, LOC124904695, SCN1B, LOC124904701, FXYD7, LSR, USF2,
NFKBID, PPP1R14A, YIF1B, PSMD8, HNRNPL, SYCN, LRFN1, ZFP36, PLEKHG2, DLL3, DYRK1B, AKT2, PRX, SPTBN4, SHKBP1, LTBP4, NUMBL, HNRNPUL1, CCDC97, LOC105372401, TGFB1, TMEM91, DEDD2, ERF, ENSG00000268643,
PAFAH1B3, PRR19, PHLDB3, BCL3, ZNF296, EXOC3L2, VASP, GIPR, ENSG00000279407, IRF2BP1, NOVA2, PPP5C, PRKD2, STRN4, FKRP, ARHGAP35, MIR3190, MIR3191, BBC3, MEIS3, BICRA, LIG1, ZSWIM9, EMP3, KDELR1,
GRIN2D, LMTK3, DBP, SEC1P, CA11, AC026803.2, GYS1, RUVBL2, PPFIA3, C19orf73, TRPM4, TEAD2, DKKL1, PRR12, AP2A1, MYH14, NR1H2, ENSG00000289950, LRRC4B, SYT3, CLEC11A, KLK10, IGLON5, PPP2R1A, TNNT1,
PPP6R1, BRSK1, KMT5C, AC020922.4, ISOC2, ZNF628, ENSG00000269859, ZNF579, FIZ1, ZNF865, ZNF581, CCDC106, U2AF2, ZNF787, ZNF211, ZNF671, LOC105373352, ENSG00000236008, ADAM17, ENSG00000271855, ENSG00000243491, FLJ33534, CIMIP5, ROCK2, TRIB2,
AC009486.2, RAB10, GTF3C2, GTF3C2-AS2, WDR43, LBH, QPCT, ENSG00000285925, ZFP36L2, LINC01126, TTC7A, MCFD2, MSH6, FBXO11, LOC100506235, FOXN2, LOC105374593, PSME4, ACYP2, BCL11A, AHSA2P, USP34, USP34-DT, XPO1, SLC1A4,
SPRED2, LOC105369167, ENSG00000232046, PNO1, DNAAF10, PPP3R1, AC017083.1, AAK1, PCBP1, PCBP1-AS1, ADD2, DGUOK, TET3, WDR54, ENSG00000159239, C2orf81, PCGF1, AUP1, HTRA2, LOXL3, DOK1, MAT2A, PARTICL, LMAN2L, SEMA4C,
LIMS1, GCC2-AS1, SLC20A1, ENSG00000237753, ACTR3, AC110769.2, PTPN4, LINC02572, ENSG00000286957, SMPD4, MZT2B, PTPN18, SMPD4BP, MZT2A, ZEB2, ZEB2-AS1, ENSG00000275372, ENSG00000273537, ENSG00000277444, ENSG00000232606, ENSG00000287115, ORC4, MBD5, EPC2, ARL6IP6,
PRPF40A, NR4A2, ACVR1, WDSUB1, BAZ2B, BAZ2B-AS1, MARCHF7, AC009961.1, GAD1, AC007405.2, TLK1, NFE2L2, AC079305.1, UBE2E3, ENSG00000236153, NAB1, AC006460.2, GLS, SATB2, SATB2-AS1, SGO2, TMEM237, AC007279.2, FZD7, AC069148.1,
SUMO1, FAM117B, RAPH1, INO80D, ENSG00000227946, PIKFYVE, KANSL1L, AC006994.2, CTDSP1, AC021016.3, LINC01494, CNPPD1, RETREG2, TUBA4A, TUBA4B, DNAJB2, OBSL1, STK11IP, AP1S3, TRIP12, FBXO36, RNU6-268P, INPP5D, ERFE, GPR35,
HDLBP, SEPTIN2, STK25, ENSG00000289555, ENSG00000233806, TRIB3, RBCK1, RRBP1, SNX5, ABHD12, GINS1, ASXL1, NOL4L, COMMD7, ENSG00000285382, RBM39, ENSG00000289872, PHF20, AL035420.1, NORAD, DLGAP4, SRC, AL109614.1, PLCG1, PLCG1-AS1,
SDC4, ZMYND8, PREX1, STAU1, SNAI1, UBE2V1, ADNP-AS1, ADNP, NFATC2, ZFP64, ZNF217, CTCFL, VAPB, STX16, STX16-NPEPL1, GNAS, SYCP2, FAM217B, PSMA7, SS18L1, LAMA5, SLCO4A1, AL357033.1, LOC105372725, FNDC11,
ZNF512B, SCAF4, MIS18A, GART, SON, RCAN1, ENSG00000288711, LINC01436, HLCS, HLCS-AS1, DYRK1A, AP001437.1, AP001437.2, BRWD1, ENSG00000255568, HMGN1, GET1, ZBTB21, ZNF295-AS1, PDXK, AGPAT3, PCNT, S100B, AP000547.3, TPTEP1,
HDHD5, HDHD5-AS1, TBX1, ZDHHC8, AIFM3, MAPK1, BCR, BCRP8, ZDHHC8BP, CHCHD10, SLC2A11, AP000350.5, MYO18B, GAL3ST1, MORC2, TUG1, PATZ1, ENSG00000213888, Z82244.2, LGALS1, GCAT, CSNK1E, TPTEP2-CSNK1E, ENSG00000291015, KCNJ4,
DDX17, CBX6, SLC25A17, RBX1, EP300, MIR1281, ACO2, ENSG00000182257, ENSG00000241990, MIR6821, TRABD, BHLHE40, BHLHE40-AS1, SETD5, THUMPD3-AS1, LINC00620, ANKRD28, AC090945.1, KAT2B, UBE2E1, ENSG00000223791, NR1D2, NKIRAS1, STT3B, ENSG00000288926,
SCN11A, LOC105377035, ENTPD3, SEC22C, NKTR, EXOSC7, ZDHHC3, NBEAL2, SCAP, DHX30, PLXNB1, COL7A1, WDR6, MIR5193, HYAL2, AC096920.1, MAPKAPK3, DCAF1, PCBP4, RPL29, DUSP7, TWF2-DT, TWF2, SFMBT1, ENSG00000280417,
RFT1, DCP1A, ACTR8, MAGI1, FOXP1, ENSG00000270562, ENSG00000163602, ATP6V1A, NAA50, AC108693.2, TMEM39A, COX17, GSK3B-DT, ZNF148, ENSG00000289324, GATA2, RAB7A, COPG1, ATP2C1, STAG1, STAG1-DT, SLC25A36, RASA2, PLSCR2, MME,
SHOX2, RSRC1, SKIL, TNIK, ENSG00000279673, TBL1XR1, PIK3CA, PIK3CA-DT, ENSG00000240429, AC131235.3, EIF4G1, MAGEF1, LOC107986163, IGF2BP2, ENSG00000289385, HES1, ATP13A3, ENSG00000233058, TNK2, ENSG00000289747, DLG1, AC139887.1, TACC3, TMEM129, FAM193A,
LCORL, SEL1L3, KLF3, ENSG00000231160, RFC1, PDS5A, N4BP2, ENSG00000205794, DCUN1D4, SRP72, ENSG00000289393, UBA6, UBA6-DT, ANKRD17, G3BP2, SEPTIN11, ENSG00000289586, BMP2K, BMP2K-DT, NAA11, EIF4E, AC019131.1, ADH5, LOC100507053, NFKB1,
TBCK, AIMP1, PLA2G12A, PDE5A, AC078850.2, JADE1, ELF2, ENSG00000288785, USP38, USP38-DT, GAB1, NR3C2, ENSG00000287292, IRF2, IRF2-DT, AC099343.4, MRPL36, MARCHF6, MARCHF6-DT, NIPBL, NIPBL-DT, PRKAA1, ENSG00000288911, PRELID3BP5, IL6ST,
IL6ST-DT, GPBP1, ENSG00000289152, ERCC8, NDUFAF2, KIF2A, ENSG00000288643, ERBIN, AK6, RAD17, TAF9, MCCC2, MAP1B, ENSG00000285804, BTF3, ENSG00000272525, TENT2, RASA1, MEF2C, MEF2C-AS1, CETN3, CETN3-AS1, ARRDC3-AS1, RIOK2, NUDT12,
FEM1C, SLC22A4, AFF4, AFF4-DT, CDKL3, UBE2B, ENSG00000273345, JADE2, SMAD5-AS1, ENSG00000274934, ENSG00000275646, ENSG00000277524, ENSG00000120709, CDC25C, KDM3B, CXXC5, CXXC5-AS1, DIAPH1, ENSG00000228737, ARAP3, ENSG00000289478, SPRY4, LINC01844, RBM27, RBM27-POU4F3,
MIR145, CSNK1A1, PDGFRB, DCTN4, LARP1, CNOT8, LINC01366, DUSP1, LOC105377730, RNF44, GPRIN1, FGFR4, NSD1, FAM193B, ENSG00000272459, CLK4, HNRNPH1, MGAT4B, MGAT1, ENSG00000280161, TRIM41, DUSP22, ENSG00000287265, WRNIP1, TUBB2A,
CDYL, RREB1, TFAP2A, HIVEP1, GFOD1, ENSG00000237786, DTNBP1, ENSG00000272269, KIF13A, LNC-LBCS, E2F3, C6orf62, LINC02828, ENSG00000288851, H2BC5, ENSG00000289117, ENSG00000291338, HCG11, ZKSCAN8, ENSG00000176933, ENSG00000286819, Z98745.2, LINC01623, GABBR1, GNL1,
MRPS18B, PPP1R10, C6orf136, TUBB, NFKBIL1, ATP6V1G2, PRRC2A, ENSG00000289375, CSNK2B, GPANK1, ENSG00000263020, HSPA1A, HSPA1L, ENSG00000289637, ZBTB12, ATF6B, PRRT1, PPT2, PPT2-EGFL8, LOC100507547, ENSG00000285085, PBX2, GPSM3, BRD2, AL645941.1,
SLC39A7, RNY4P10, RXRB, ZBTB22, DAXX, PHF1, SYNGAP1, ITPR3, HMGA1, ENSG00000288879, SMIM29, SMIM29-AS1, NUDT3, ILRUN, ILRUN-AS1, ANKS1A, TEAD3, BRPF3, ENSG00000246982, C6orf89, RNF8, TUBBP9, NFYA, OARD1, TFEB,
TRERF1, BICRAL, CUL7, ZNF318, ENSG00000287055, DLK2, VEGFA, AL136131.3, TMEM63B, MRPL14, SLC35B2, CDC5L, SUPT3H, ELOVL5, BAG2, ENSG00000226803, EEF1A1, PGM3, RWDD2A, PNRC1, PNRC1-DT, POU3F2, PNISR, ENSG00000228506, TSTD3P,
REV3L, TRAF3IP2-AS1, TRAF3IP2, DSE, TSPYL1, TBC1D32, HSF2, L3MBTL3, SLC18B1, TNFAIP3, LOC102723690, AIG1, ENSG00000229017, PLAGL1, EPM2A, AL023806.1, RAB32, TAB2, ZBTB2, TFB1M, AL355297.2, MIR4466, SOD2, IGF2R, QKI,
SFT2D1, LOC100289495, PDGFA, PDGFA-DT, IQCE, TNRC18, ENSG00000290091, ACTB, AC006483.2, GLCCI1, ENSG00000233108, ANKMY2, BZW2, SP4, ENSG00000290069, SNHG26, ENSG00000290106, HNRNPA2B1, CBX3, MTURN, ZNRF2, AC004837.4, CDK13, ENSG00000259826, BLVRA,
PURB, AC004854.2, VOPP1, ENSG00000177418, RABGEF1P1, KCTD7, ENSG00000284461, ENSG00000291153, PMS2P4, BCL7B, BUD23, DNAJC30, CLDN4, METTL27, GTF2IRD1, GTF2I, CASTOR2, RHBDD2, YWHAG, SSC4D, PTPN12, DMTF1, DMTF1-AS1, TMEM243, AKAP9,
ANKIB1, KRIT1, ENSG00000285953, ENSG00000289027, GATAD1, TMBIM7P, FAM133B, CDK6-AS1, CDK6, CASD1, SGCE, PEG10, BRI3, TRRAP, ARPC1B, BUD31, ZNF394, ZKSCAN5, ZNF655, ENSG00000272647, ZCWPW1, MEPCE, NYAP1, AC092849.3, LRCH4,
FBXO24, PCOLCE-AS1, GNB2, GIGYF1, EPHB4, UFSP1, RN7SKP54, CUX1, MIR4285, ORAI2, ATXN7L1, WASL, WASL-DT, IMPDH1, ENSG00000242588, ENSG00000273270, ATP6V1F, FLNC-AS1, LINC-PINT, AC083862.2, CNOT4, STMP1, FMC1, FMC1-LUC7L2, LUC7L2,
AC083880.1, TBXAS1, HIPK2, BRAF, ZYX, FAM131B-AS2, TCAF1, ENSG00000286171, AC073140.2, RNY4, ZNF398, ZNF783, ZNF746, ZNF467, LOC728743, ENSG00000289052, KCNH2, AGAP3, LINC01003, ACTR3B, ENSG00000289146, PAXIP1, PAXIP1-DT, RBM33, RBM33-DT,
AC009403.2, XKR6, MICU3, ENSG00000289225, XPO7, HR, C8orf58, R3HCC1, PPP2R2A, UBXN8, NSD3, AC087623.2, PLEKHA2, KAT6A, THAP1, ENSG00000286837, CHD7, AC084082.1, LACTB2, XKR9, ENSG00000285579, TRPA1, STAU2, ELOC, LINC01607,
SNX16, LINC02235, WWP1, WWP1-AS1, PDP1, MIR378D2HG, MIR378D2, VIRMA, VIRMA-DT, DPY19L4, TP53INP1, YWHAZ, ENSG00000253395, UBR5, TRPS1, RAD21, RAD21-AS1, MIR3610, SAMD12, ENSG00000281641, MTBP, MRPL13, ZHX1, TRIB1, ENSG00000253438,
MYC, CASC11, MIR1208, AC100803.3, JRK, MAFA, ZC3H3, RN7SKP175, AC067930.8, EEF1D, TIGD5, PLEC, GRINA, CYC1, SCRT1, AC084125.1, TMEM276-ZFTRAF1, KIFC2, TMEM276, ZNF16, RFX3, NFIB, DNAJA1, APTX, UBE2R2,
UBE2R2-AS1, LOC730098, AL162231.2, ENSG00000261215, ATOSB, AL133410.2, GRHPR, ENSG00000289159, ENSG00000289123, NINJ1, MIRLET7A1HG, ZNF367, AL133477.2, TMOD1, ANP32B, AL359710.1, AL359182.1, KLF4, ELP1, ABITRAM, TMEM245, TXN, ECPAS, HSDL2, KIAA1958,
ENSG00000230185, PRPF4, CDC26, ALAD, POLE3, C9orf43, TRIM32, ASTN2, PHF19, TRAF1, RABGAP1, ENSG00000286718, CRB2, NIBAN2, ZER1, POMT1, UCK1, RALGDS, MED22, RPL7A, VAV2, FBXW5, PNPLA7, MRPL41, SLC25A6,
ENSG00000169084, ZBED1, CD99P1, MIR6089, LINC03112, MOSPD2, FANCB, AP1S2, ENSG00000289237, RPS6KA3, PRDX4, KLHL15, ZFX, ZFX-AS1, USP9X, NDUFB11, RBM10, ZNF41, ENSG00000196741, EBP, ENSG00000286268, RBM3, AC115618.1, GRIPAP1, TFE3,
CCNB3, HUWE1, GNL3L, MAGED2, ZMYM3, NONO, CHIC1, MAP2K4P1, XIST, FTX, ENSG00000277922, ATRX, GLA, HNRNPH2, ZMAT1, BEX1, TCEAL9, MORF4L2, ENSG00000231154, TBC1D8B, TSC22D3, KLHL13, NKRF, ENSG00000289864, SEPTIN6,
ENSG00000279601, CUL4B, XIAP, STAG2, ENSG00000232412, SMARCA1, OCRL, BCORL1, STK26, RAP2C, RAP2C-AS1, SMIM10L2A, MMGT1, SLC9A6, SNORD61, ENSG00000291054, LDOC1, SPANXA2-OT1, EOLA2, EOLA2-DT, CD99L2, ZFP92, HCFC1, TMEM187, MECP2,
GAB3, MPP1, CLIC2
